niacin
Homo sapiens, Harmonizome dataset GeneRIF Biological Term Annotations

Set type: biological term
Association: gene-biological term associations from literature-supported statements describing functions of genes
Measurement: association by literature curation

Genes (14):
ABCA1, APOA1, APOB, CETP, CSNK2A1, DGAT1, DGAT2, GPER1, HCAR2, LPA, PLA2G4A, PTGS1, PTGS2, SIRT1
